Gene set: autoinhibitory
Species: Homo sapiens
Database: Harmonizome dataset GeneRIF Biological Term Annotations
Set type: biological term
Association: gene-biological term associations from literature-supported statements describing functions of genes
Measurement: association by literature curation

Genes (54):
- IL15 (interleukin 15)
- CHMP3 (charged multivesicular body protein 3)
- AHCYL1 (adenosylhomocysteinase like 1)
- RAF1 (Raf-1 proto-oncogene, serine/threonine kinase)
- EGFR (epidermal growth factor receptor)
- ATP2B4 (ATPase plasma membrane Ca2+ transporting 4)
- ZAP70 (zeta chain of T cell receptor associated protein kinase 70)
- CALM1 (calmodulin 1)
- VAV1 (vav guanine nucleotide exchange factor 1)
- NEK9 (NIMA related kinase 9)
- PSEN1 (presenilin 1)
- PRKD1 (protein kinase D1)
- PRKAA1 (protein kinase AMP-activated catalytic subunit alpha 1)
- TP73 (tumor protein p73)
- PDCD6IP (programmed cell death 6 interacting protein)
- PTEN (phosphatase and tensin homolog)
- APP (amyloid beta precursor protein)
- PPP3CB (protein phosphatase 3 catalytic subunit beta)
- FGFR2 (fibroblast growth factor receptor 2)
- NTHL1 (nth like DNA glycosylase 1)
- PAK4 (p21 (RAC1) activated kinase 4)
- NEK7 (NIMA related kinase 7)
- NEDD8 (NEDD8 ubiquitin like modifier)
- JAK1 (Janus kinase 1)
- EIF4G1 (eukaryotic translation initiation factor 4 gamma 1)
- FLT3 (fms related receptor tyrosine kinase 3)
- JAK3 (Janus kinase 3)
- NCF1C (neutrophil cytosolic factor 1C (pseudogene))
- PLEKHG6 (pleckstrin homology and RhoGEF domain containing G6)
- APBA1 (amyloid beta precursor protein binding family A member 1)
- SLC4A4 (solute carrier family 4 member 4)
- WAS (WASP actin nucleation promoting factor)
- PLEKHO1 (pleckstrin homology domain containing O1)
- TAMALIN (trafficking regulator and scaffold protein tamalin)
- SNCA (synuclein alpha)
- CAPN3 (calpain 3)
- JAK2 (Janus kinase 2)
- PKD1 (polycystin 1, transient receptor potential channel interacting)
- FURIN (furin, paired basic amino acid cleaving enzyme)
- CHN1 (chimerin 1)
- DNMT1 (DNA methyltransferase 1)
- YBX1 (Y-box binding protein 1)
- MSN (moesin)
- NOS1 (nitric oxide synthase 1)
- WNK1 (WNK lysine deficient protein kinase 1)
- MEIS2 (Meis homeobox 2)
- SH2B2 (SH2B adaptor protein 2)
- BEST3 (bestrophin 3)
- BRAF (B-Raf proto-oncogene, serine/threonine kinase)
- MEIS3 (Meis homeobox 3)
- RPS6KA5 (ribosomal protein S6 kinase A5)
- PPP3CA (protein phosphatase 3 catalytic subunit alpha)
- VAV3 (vav guanine nucleotide exchange factor 3)
- STK38 (serine/threonine kinase 38)
